# PC(20:3(8Z,11Z,14Z)/P-18:1(11Z))

Organism: Homo sapiens
Source: Harmonizome dataset HMDB Metabolites of Enzymes
Set type: metabolite
Association: protein-metabolite associations by manual literature curation
Measurement: association by literature curation

Genes (77):
ATP8B3, PITPNA, PCYT1A, PCYT1B, PLA2G2C, PITPNB, CEPT1, CLC, PLD3, ATP8A2, ATP10A, PLA2G4A, LCAT, LYPLA1, PTDSS1, ATP11C, PLA2G4B, PLSCR1, LRAT, ATP11A, ATP11B, PITPNM3, ATP9A, LPCAT2, PLA2G2D,
LPCAT1, ATP8B2, PLA2G5, PLSCR3, PLA2G12B, PLA2G12A, PEBP1, PLA2G4E, LYPLA2, PLA2G2F, PLA2G4C, PLD2, PLD1, SGMS1, PLTP, PLSCR5, PITPNM2, ATP10D, ATP8B4, ATP8A1, PLB1, PLA2G10, PLA2G3, PLD4, PLA2G1B,
PLA2G2A, MOGAT2, ARFGAP1, BDH1, CHPT1, ABCB4, PCTP, PLCD3, PLA2G6, PLSCR2, SCGB1A1, CHKA, PNPLA6, ATP8B1, APOA5, PLA2G2E, PLA2G4F, PLA2G4D, PEMT, ATP10B, SGMS2, PLD6, PLA2G15, LPCAT3, PLSCR4,
PITPNM1, PEBP4

Link: http://www.hmdb.ca/metabolites/HMDB08424
